Organism: Homo sapiens
Source: Harmonizome dataset GO Molecular Function Annotations 2015
Set type: molecular function

Genes (27):
ABHD3, OC90, PLA2G10, PLA2G12A, PLA2G12B, PLA2G15, PLA2G1B, PLA2G2A, PLA2G2D, PLA2G2E, PLA2G2F, PLA2G3, PLA2G4A, PLA2G4C, PLA2G4D, PLA2G4E, PLA2G4F, PLA2G5, PLA2G6, PLA2G7, PLAAT3, PLAAT4, PLB1, PNPLA3, PNPLA8,
PRDX6, PROCA1

Gene list: phospholipase a2 activity
Catalysis of the reaction: phosphatidylcholine + H2O = 1-acylglycerophosphocholine + a carboxylate. (Gene Ontology, GO_0004623)
Link: http://amigo.geneontology.org/amigo/term/GO:0004623
